somatodendritic compartment
Sus scrofa, Gene Ontology annotations

The region of a neuron that includes the cell body (cell soma) and dendrite(s), but excludes the axon.

Identifier: GO:0036477
Parent terms: is a cellular anatomical structure
Child terms with annotated genes: neuronal cell body (207); dendritic tree (343)
Aspect: cellular component
Further genes annotated only to more specific terms: 458
Evidence codes: IEA electronic annotation

Genes annotated directly: located in, IEA (7):
- CACNG2 (calcium voltage-gated channel auxiliary subunit gamma 2)
- CACNG4 (calcium voltage-gated channel auxiliary subunit gamma 4)
- GRID2 (glutamate ionotropic receptor delta type subunit 2)
- RAB5A (RAB5A, member RAS oncogene family)
- SLC4A10 (solute carrier family 4 member 10)
- STX4 (syntaxin 4)
- TMEM108 (transmembrane protein 108)
